# PMC2820517-pcbi.1000671.s006.txt--ZNF449 ZNF449

Organism: Homo sapiens
Source: Enrichr library Rummagene transcription factors
Set type: gene sets mined from supplementary tables of open-access papers
Resource: https://rummagene.com/

Genes (331):
BECN1, CMTR1, SSX8P, ELF4, WASHC4, KIFC1, LAIR2, APEX2, FKBP5, MAP4K4, ISG15, TOMM40L, JMJD1C, USP42, CTSG, PPIG, BAZ2B, HID1, RRM2B, WDR26, IQGAP1, IFIT1B, ACSL3, CCNE2, SECTM1,
TYW3, NT5E, PFKL, LAIR1, KLF9, CKAP2L, NOD1, FRYL, MTERF1, CTU2, ORC6, TRIAP1, RRM2, PCMTD1, SSX6P, SSX4, MCM10, ERCC5, TATDN2, FCRL2, ESPL1, KLHL31, SSX4B, IKBKG, IGLL5,
CDCA7, LYSMD4, FCRL1, MYH11, LRRFIP1, KLHL9, KIF11, WDR82, PER1, TRO, GBE1, PTPRC, TRIP13, IFIT1, RASSF4, KLF13, DTWD1, IL6R, APTX, B2M, SLC12A6, ZNF449, BATF2, CEP55, BAZ1A,
SSX2, C5AR1, TLE4, LRRK2, CDCA3, SSX9P, PHB1, PEA15, MIB1, CEACAM21, AKAP13, RGS7, SERTAD2, MPG, MEA1, CCNB2, UPF1, TTYH2, NCAPG, SAMD9L, RPN2, RBPJ, ABCB4, CAB39, TP53BP2,
MAN1A1, DEFA5, UBE2C, AREG, TMEM59, SERPING1, RIOK1, PLCG1, HECA, NUB1, RALBP1, IFI35, CD72, HNRNPC, SCAF11, DEPDC1B, GBP5, NAGA, SPAG5, POC1A, SSX7, MS4A4E, RBM42, PAN3, DCAF1,
MYCBP2, SOX10, PHF21A, TMOD3, POLR3C, EVI2B, TMSB4X, DPM1, RANBP3, SIM2, DPH1, POLK, SSX3, FAR2, R3HCC1L, BCL2L15, SLC22A23, ARRDC3, DNAJC3, ULBP3, PSTPIP2, EIF1AX, GALK1, CHAF1B, ASNS,
IRF9, NR2C2, HNRNPCL2, HACD2, CWC27, PTCD1, SMN2, LIG3, ACSM2B, KLHDC7B, BICRAL, CHCHD4, RNF141, MTHFS, VSTM2B, SOHLH2, NKAP, TAB3, HAX1, FAM133B, EXD2, SERGEF, MRPL27, OTOGL, ERH,
RPAIN, HMGB3, MTM1, CREBBP, DDX28, CREB1, CCDC69, KLHL2, RPL11, PHF11, NT5C3A, DDIT4, IFNG, RPL3, SSX5, TOPBP1, NOA1, EIF1AY, AKAP8, UBE2W, UPRT, GCM2, ZNF830, SSX2B, IGF1R,
SAP30, CCDC169-SOHLH2, GINS2, UBE2L6, FAM133A, SSX1, HNRNPCL1, SPATA13, CES2, NCKAP1L, ACAP2, RCC1L, PURA, LTB, AURKA, DNPH1, COPZ1, DEGS1, SCYL3, CHCHD10, HMMR, SLC20A2, CAPZA2, ECPAS, MOV10,
TMEM150A, HELLS, PPP3CA, ACO2, POGLUT3, DCP2, AMD1, TERF2IP, MTA1, WDHD1, CPS1, SMARCB1, NCOA7, PARP9, ANO7, DPY19L3, RP9, CDKN1B, BACH1, MS4A4A, TMED3, RSAD2, TNFRSF1B, TRIM24, CUL1,
NUDT9, NTMT1, PARP12, TPPP3, PPM1B, CSNK1A1, AFF3, CHMP1B, CDC45, HAT1, HNRNPCL4, SH3TC1, MAP3K5, IGLL1, RASSF5, DNAJB6, TET3, ATRIP, PSAP, ID2, MED13L, LENG1, TICRR, MEST, TNFSF10,
CDC26, RSRC2, ZC3HAV1, RNF144B, NOP9, ADAM22, TYMS, TRIP11, HMGN5, STAT4, SEMA6A, RHOQ, RCC2, FBXO32, PPHLN1, IFI44L, RAB11FIP2, TNFRSF17, RBMS1, ACAD9, GUCA1B, KDM2A, PRELID3B, H2AZ1, TALDO1,
ULBP1, NUSAP1, LRATD2, MCAT, BCL11A, CENPA, STX2, EML2, RFX3, ULBP2, MRPL13, SMN1, GSS, EIF3G, RPGR, SORL1, NFE2L2, RPS7, SOCS1, HAPSTR1, OSBPL7, RAB7A, IFI44, CLEC12A, SON,
MRPS25, HLCS, GPN1, TAOK1, GALNT11, ACSM2A

Study: PMC2820517
